Alzheimer disease-amyloid secretase pathway
Mus musculus, PANTHER Pathway, Enrichment Map gene sets

Identifier: P00003
Note: members projected from human orthologs

Genes (47):
- Adam17 (a disintegrin and metallopeptidase domain 17)
- Apba1 (amyloid beta precursor protein binding family A member 1)
- Apba2 (amyloid beta precursor protein binding family A member 2)
- Apba3 (amyloid beta precursor protein binding family A member 3)
- Aph1b (aph1 homolog B, gamma secretase subunit)
- App (amyloid beta precursor protein)
- Bace1 (beta-site APP cleaving enzyme 1)
- Bace2 (beta-site APP-cleaving enzyme 2)
- Cacna1c (calcium channel, voltage-dependent, L type, alpha 1C subunit)
- Cacna1d (calcium channel, voltage-dependent, L type, alpha 1D subunit)
- Cacna1f (calcium channel, voltage-dependent, alpha 1F subunit)
- Cacna1s (calcium channel, voltage-dependent, L type, alpha 1S subunit)
- Cacnb1 (calcium channel, voltage-dependent, beta 1 subunit)
- Cacnb2 (calcium channel, voltage-dependent, beta 2 subunit)
- Kat5 (K(lysine) acetyltransferase 5)
- Klc1 (kinesin light chain 1)
- Klc2 (kinesin light chain 2)
- Klc3 (kinesin light chain 3)
- Klc4 (kinesin light chain 4)
- Mapk1 (mitogen-activated protein kinase 1)
- Mapk10 (mitogen-activated protein kinase 10)
- Mapk11 (mitogen-activated protein kinase 11)
- Mapk12 (mitogen-activated protein kinase 12)
- Mapk13 (mitogen-activated protein kinase 13)
- Mapk14 (mitogen-activated protein kinase 14)
- Mapk15 (mitogen-activated protein kinase 15)
- Mapk3 (mitogen-activated protein kinase 3)
- Mapk4 (mitogen-activated protein kinase 4)
- Mapk6 (mitogen-activated protein kinase 6)
- Mapk7 (mitogen-activated protein kinase 7)
- Mapk8 (mitogen-activated protein kinase 8)
- Mapk9 (mitogen-activated protein kinase 9)
- Ncstn (nicastrin)
- Pkn1 (protein kinase N1)
- Pkn2 (protein kinase N2)
- Pkn3 (protein kinase N3)
- Prkca (protein kinase C, alpha)
- Prkcb (protein kinase C, beta)
- Prkcd (protein kinase C, delta)
- Prkce (protein kinase C, epsilon)
- Prkcg (protein kinase C, gamma)
- Prkch (protein kinase C, eta)
- Prkci (protein kinase C, iota)
- Prkcq (protein kinase C, theta)
- Prkcz (protein kinase C, zeta)
- Psen1 (presenilin 1)
- Psen2 (presenilin 2)
